allantoicase activity
Dictyostelium discoideum, Gene Ontology annotations

Catalysis of the reaction: allantoate + H2O = (S)-ureidoglycolate + urea.

Identifier: GO:0004037
Synonyms: allantoine amidinohydrolase activity
Parent terms: is a hydrolase activity, acting on carbon-nitrogen (but not peptide) bonds, in linear amidines
Aspect: molecular function
Evidence codes: IEA electronic annotation

Genes annotated directly (1):
- allC (allantoate amidinohydrolase): enables, IEA
